Polydactyly-Macrocephaly Syndrome
Rattus norvegicus, Rat Genome Database disease ontology annotations

A disease characterized by postaxial polydactyly and progressive macrocephaly. Caused by heterozygous mutation in the MAX gene on chromosome 14q23.

Identifier: DOID:9007131
Synonyms: PDMCS
Parent terms: is a Postaxial Polydactyly; is a Macrocephaly
Evidence codes: ISO sequence orthology

Genes annotated directly (1):
- Max (MYC associated transcriptional regulator X): ISO from OMIM; ISO from ClinVar PMID:11031250
